ZNF595 (zinc finger protein 595)
Homo sapiens, ChEA3 tissue library, ovary

Content: genes co-expressed with the factor in samples of this tissue

Co-expressed genes (300):
ZNF667, ZNF429, LRTOMT, ZNF570, SLC38A6, ZNF549, ZNF347, USP6NL, ZNF100, N4BP2, ZNF558, ZNF197, ZNF141, PEX1, THAP5, ZNF440, ZNF98, MORC4, HTN1, VPS50, TRNT1, CNOT2, ZNF44, AL023806.1, DMAC2L,
ZNF546, TRIM22, ZNF766, SCAF11, ZNF124, BAZ2B, FBXL2, GTPBP10, IFT22, THAP6, ANGEL2, ZNF254, NAB1, ZNF561, ZNF585B, CFAP54, ZNF626, LCLAT1, ZNF99, TRIM69, BLOC1S5, PARP15, C2orf15, ZNF681, ZNF208,
ZNF627, ZNF252P, ZNF253, PBX1, LNX2, RP11-390M11.1, PABIR3, ZNF554, ZNF85, TMEM213, MARCKSL1P2, ZNF506, ZNF763, ABRAXAS1, SHISA9, SLC25A16, RO60, CFAP69, ZNF662, DYNC2LI1, BCLAF3, PLCE1, ZNF708, CEP41, ZNF136,
RP11-749H20.3, TBC1D32, PPP1R9A, DRC9, KIF5C, CCDC30, SCAI, LRIG2, IZUMO2, WDPCP, BTBD7P1, ZNF33A, ZNF93, ZNF780A, TGIF2, CTD-2245F17.3, USP33, ORC4, ZNF829, CEP57L1, ZNF700, ZNF473, NME7, SAMD12, PSPN,
MTCO1P25, LMBRD1, NSUN3, ZBED8L, ARID2, ST6GALNAC5, ZIM3, TMEM128, TMEM45A, RNFT2, IFT81, XKR9, ZNF485, PCMTD2, SLAIN1, FBXO15, ZNF470, ZNF501, CLN5, HBP1, RP11-313J2.1, SERINC4, SUZ12P1, DNTTIP2, PPP4R3B,
PGBD4, TRIM13, MED28, ZNF721, PLEKHD1, USP24P1, PCDHB1, CMSS1, AC009060.2, NDUFV3, ZNF564, RP11-44M6.3, CCDC13, ZC3H6, RNASEH2B, EMX2, ZNF285, THUMPD1, HSP90AB3P, TBC1D8B, SCAPER, NEDD4, SLC30A6, C4orf36, LSM8,
SULT1B1, HSPA8P5, ZNF726, ZNF678, ZNF43, ZNF613, IQANK1, ZNF677, ZNF525, TPMT, ZNF737, GPM6A, TANK, SMIM7, TSGA10, ERCC4, SHOX, MTRFR, ZNF577, ZNF396, AC004980.10, FSIP2, RSKR, CLEC7A, ALG14,
FZD4, MTA3, PALMD, HAVCR2, UGGT2, SLC4A1, ALG11, PIGF, ATF7IP2, ZNF268, GABRA2, ZNF107, ZNF140, PUS7, SPP2, AC110926.4, SYPL1, TYRO3, TTLL5, SLC16A6P1, PAIP2B, DCUN1D1, TAS2R13, MIPOL1, NUBPL,
DPPA4, ITK, ICA1L, HMGB3P15, UNGP1, GDAP2, NEK5, RPS6P25, APLF, AC073065.3, DDX59, RGS9, LRRC69, ERMN, ZNF397, LRRC74BNL, ZNF91, CDC73, NBPF3, KCNJ6, RP11-15G8.1, ETNK1, ZNF550, REPS2, ZNF682,
TMEM33, HOPX, METTL2B, PMS1, METTL8, ZNF808, ZNF8, RPAP2, LRRC34, ZNF563, WASHC2FP, ZNF273, MED18, LST1, MTO1, PLEKHA3, FBXO48, INIP, PUS7L, ACTR3C, HEPACAM, PHF3, CCNDBP1, SEPTIN4, ODF2L,
FAM124A, TTC21B, ZNF676, MAP3K7CL, CD300E, RP11-382H24.2, PRR23C, ZNF844, AGO3, HLA-V, RSBN1L, ZNF665, ZNF518A, CTD-2269E23.3, RMDN2, MARVELD2, ADAMTSL3, ZNF320, ZC3H11D, NFIA, ASPA, SUGT1, IKZF2, MRPS31P5, CENPIP1,
NF1P12, CTD-2521M24.4, RBM11, RPGRIP1L, GPR137C, C9orf152, TRIM38, RP11-81M19.1, RINT1, FRK, SH3YL1, TBR1, RSBN1, DUOX1, GMPS, CHEK2, C2orf68, DENND2D, C6orf118, SGO2, THNSL1, LRRC2, ZNF66, ZNF562, FTO
